Gene set: APC/C-FZR1 Complex
Species: Homo sapiens
Database: Enrichr library Elsevier Pathway Collection
Set type: genes taking part in a curated pathway
Resource: http://www.transgene.ru/disease-pathways/

Genes (23):
ANAPC16, ANAPC7, AURKA, ANAPC2, SKP2, AURKB, ANAPC13, CDC27, ANAPC15, ANAPC10, FZR1, CDC16, CDC23, ANAPC1, CDC25A, CDC20, GMNN, ANAPC11, ANAPC5, CDC26, CCNB1, CDK1, ANAPC4
